# choline biosynthesis

Organism: Saccharomyces cerevisiae
Source: YeastCyc, ConsensusPathDB

Genes (4):
SPO14, EPT1, CPT1, PCT1
